# Abnormal Olfactory Neuron Innervation Pattern MP:0012014

Organism: Mus musculus
Source: Enrichr library MGI Mammalian Phenotype Level 4 2024
Set type: genes associated with a phenotype
Resource: http://www.informatics.jax.org/

Genes (9):
- Nrp2 (neuropilin 2)
- Zeb1 (zinc finger E-box binding homeobox 1)
- Ebf2 (early B cell factor 2)
- Adcy3 (adenylate cyclase 3)
- Or10a4 (olfactory receptor family 10 subfamily A member 4)
- Chl1 (cell adhesion molecule L1-like)
- Dlx5 (distal-less homeobox 5)
- Klf7 (Kruppel-like transcription factor 7 (ubiquitous))
- VN1R17P
